Organism: Xenopus laevis
Source: Gene Ontology annotations
Aspect: molecular function
Evidence codes: IEA electronic annotation

Genes annotated directly: enables, IEA (4):
- slc16a10.S (solute carrier family 16 member 10 S homeolog)
- slc16a10.L (solute carrier family 16 member 10 L homeolog)
- slc16a2.L (solute carrier family 16, member 2 (thyroid hormone transporter) L homeolog)
- slc16a2.S (solute carrier family 16, member 2 (thyroid hormone transporter) S homeolog)

GO term: L-tyrosine transmembrane transporter activity
Enables the transfer of L-tyrosine from one side of a membrane to the other. L-tyrosine is 2-amino-3-(4-hydroxyphenyl)propanoic acid.
Identifier: GO:0005302
Synonyms: L-tyrosine permease activity
Parent terms: is a aromatic amino acid transmembrane transporter activity; is a L-amino acid transmembrane transporter activity
